Organism: Rattus norvegicus
Source: Rat Genome Database disease ontology annotations
Evidence codes: ISO sequence orthology

Genes annotated directly (1):
- Krt10 (keratin 10): ISO from OMIM; ISO from ClinVar PMID:25741868

Disease: epidermolytic hyperkeratosis 2A
An epidermolytic hyperkeratosis that is characterized by blistering, keratoderma, and erythroderma that has material basis in heterozygous or homozygous mutation in the keratin-10 gene on chromosome 17q21.
Identifier: DOID:0061223
Synonyms: EHK2A; epidermolytic hyperkeratosis 2A, autosomal dominant
Parent terms: is a autosomal dominant disease; is a epidermolytic hyperkeratosis 2
